# GPI anchor biosynthetic process

Organism: Xenopus tropicalis
Source: Gene Ontology annotations
Aspect: biological process
Evidence codes: IBA biological aspect of ancestor; IEA electronic annotation; ISS sequence or structural similarity

The chemical reactions and pathways resulting in the formation of a glycosylphosphatidylinositol (GPI) anchor that attaches some membrane proteins to the lipid bilayer of the cell membrane. The phosphatidylinositol group is linked via the C-6 hydroxyl residue of inositol to a carbohydrate chain which is itself linked to the protein via an ethanolamine phosphate group, its amino group forming an amide linkage with the C-terminal carboxyl of the protein. Some GPI anchors have variants on this canonical linkage.

Genes annotated directly (3):
- pgap2 (post-GPI attachment to proteins 2): acts upstream of or within, ISS | involved in, IBA
- slc30a5 (solute carrier family 30 (zinc transporter), member 5): acts upstream of positive effect, ISS
- pigm (phosphatidylinositol glycan anchor biosynthesis class M): acts upstream of or within, IEA; ISS | involved in, IBA

Genes annotated directly: acts upstream of or within, IEA (9):
- mppe1 (metallophosphoesterase 1)
- pgap3 (post-GPI attachment to proteins 3)
- pigf (phosphatidylinositol glycan anchor biosynthesis class F)
- pigk (phosphatidylinositol glycan anchor biosynthesis class K)
- pigl (phosphatidylinositol glycan anchor biosynthesis class L)
- pigs (phosphatidylinositol glycan anchor biosynthesis class S)
- pigu (phosphatidylinositol glycan anchor biosynthesis class U)
- pigx (phosphatidylinositol glycan anchor biosynthesis class X)
- pigy (phosphatidylinositol glycan anchor biosynthesis class Y)

Genes annotated directly: acts upstream of or within, IEA | involved in, IBA (12):
dpm1, pgap4, piga, pigc, pigg, pigh, pign, pigo, pigp, pigq, pigv, pigw

Genes annotated directly: involved in, IBA (4):
- arv1 (ARV1 homolog, fatty acid homeostasis modulator)
- pgap1 (post-GPI attachment to proteins 1)
- pigz (phosphatidylinositol glycan anchor biosynthesis class Z)
- pigb (phosphatidylinositol glycan anchor biosynthesis class B)

Identifier: GO:0006506
Synonyms: glycosylphosphatidylinositol biosynthesis; glycosylphosphatidylinositol biosynthetic process; GPI anchor anabolism; GPI anchor biosynthesis; GPI anchor formation; GPI anchor synthesis
Parent terms: is a GPI anchor metabolic process; is a glycolipid biosynthetic process; is a glycerophospholipid biosynthetic process; part of GPI anchored protein biosynthesis
